# DNA topoisomerase type II (double strand cut, ATP-hydrolyzing) activity (GO:0003918)

Organism: Mus musculus
Source: miEAA, GO Annotations indirect mature

microRNAs (3):
mmu-miR-425-5p, mmu-miR-743a-3p, mmu-miR-743b-3p
